# phosphocreatine biosynthetic process

Organism: Danio rerio
Source: Gene Ontology annotations
Aspect: biological process
Evidence codes: IBA biological aspect of ancestor; IEA electronic annotation

The chemical reactions and pathways resulting in the formation of phosphocreatine, a phosphagen of creatine which is synthesized and broken down by creatine phosphokinase.

Genes annotated directly (3):
- ckba (creatine kinase, brain a): involved in, IEA; IBA
- ckma (creatine kinase, M-type a): involved in, IEA; IBA
- ckmt2a (creatine kinase, mitochondrial 2a (sarcomeric)): involved in, IEA; IBA

Identifier: GO:0046314
Synonyms: phosphocreatine anabolism; phosphocreatine biosynthesis; phosphocreatine formation; phosphocreatine synthesis
Parent terms: is a phosphocreatine metabolic process; is a phosphagen biosynthetic process
